# cbl

Organism: Homo sapiens
Source: Harmonizome dataset GeneRIF Biological Term Annotations
Set type: biological term
Association: gene-biological term associations from literature-supported statements describing functions of genes
Measurement: association by literature curation

Cbl proto-oncogene, E3 ubiquitin protein ligase. This gene is a proto-oncogene that encodes a RING finger E3 ubiquitin ligase. The encoded protein is one of the enzymes required for targeting substrates for degradation by the proteasome. This protein mediates the transfer of ubiquitin from ubiquitin conjugating enzymes (E2) to specific substrates. This protein also contains an N-terminal phosphotyrosine binding domain that allows it to interact with numerous tyrosine-phosphorylated substrates and target them for proteasome degradation. As such it functions as a negative regulator of many signal transduction pathways. This gene has been found to be mutated or translocated in many cancers including acute myeloid leukaemia. Mutations in this gene are also the cause of Noonan syndrome-like disorder. [provided by RefSeq, Mar 2012] (NCBI Entrez Gene Database, 867)

Genes (67):
- DNM1 (dynamin 1)
- ERBB2 (erb-b2 receptor tyrosine kinase 2)
- TET2 (tet methylcytosine dioxygenase 2)
- IGF1 (insulin like growth factor 1)
- PIK3R1 (phosphoinositide-3-kinase regulatory subunit 1)
- ITSN1 (intersectin 1)
- KMT2A (lysine methyltransferase 2A)
- DNMT3A (DNA methyltransferase 3 alpha)
- NEDD4L (NEDD4 like E3 ubiquitin protein ligase)
- FGFR2 (fibroblast growth factor receptor 2)
- SORBS2 (sorbin and SH3 domain containing 2)
- PTPRC (protein tyrosine phosphatase receptor type C)
- MIR98 (microRNA 98)
- GSTA1 (glutathione S-transferase alpha 1)
- SPN (sialophorin)
- MIR188 (microRNA 188)
- SH3KBP1 (SH3 domain containing kinase binding protein 1)
- ERBB4 (erb-b2 receptor tyrosine kinase 4)
- UBASH3B (ubiquitin associated and SH3 domain containing B)
- AKT1 (AKT serine/threonine kinase 1)
- PAK1 (p21 (RAC1) activated kinase 1)
- MET (MET proto-oncogene, receptor tyrosine kinase)
- CEBPA (CCAAT enhancer binding protein alpha)
- EPHA2 (EPH receptor A2)
- MAPK1 (mitogen-activated protein kinase 1)
- PIK3CG (phosphatidylinositol-4,5-bisphosphate 3-kinase catalytic subunit gamma)
- PDGFRA (platelet derived growth factor receptor alpha)
- CSF2 (colony stimulating factor 2)
- TCN2 (transcobalamin 2)
- GAB1 (GRB2 associated binding protein 1)
- FYN (FYN proto-oncogene, Src family tyrosine kinase)
- OSTF1 (osteoclast stimulating factor 1)
- EGFR (epidermal growth factor receptor)
- CBL (Cbl proto-oncogene)
- PTPN6 (protein tyrosine phosphatase non-receptor type 6)
- FLT3 (fms related receptor tyrosine kinase 3)
- JAK2 (Janus kinase 2)
- SOS1 (SOS Ras/Rac guanine nucleotide exchange factor 1)
- IRF8 (interferon regulatory factor 8)
- CR2 (complement C3d receptor 2)
- INPP5D (inositol polyphosphate-5-phosphatase D)
- STAP2 (signal transducing adaptor family member 2)
- AREG (amphiregulin)
- UBASH3A (ubiquitin associated and SH3 domain containing A)
- SYK (spleen associated tyrosine kinase)
- TNK2 (tyrosine kinase non receptor 2)
- ASXL1 (ASXL transcriptional regulator 1)
- LYN (LYN proto-oncogene, Src family tyrosine kinase)
- CXCL12 (C-X-C motif chemokine ligand 12)
- VAV1 (vav guanine nucleotide exchange factor 1)
- SPRY2 (sprouty RTK signaling antagonist 2)
- LCK (LCK proto-oncogene, Src family tyrosine kinase)
- HGF (hepatocyte growth factor)
- FCER1G (Fc epsilon receptor Ig)
- PIK3CA (phosphatidylinositol-4,5-bisphosphate 3-kinase catalytic subunit alpha)
- LAT (linker for activation of T cells)
- GRB2 (growth factor receptor bound protein 2)
- ERRFI1 (ERBB receptor feedback inhibitor 1)
- PTK2 (protein tyrosine kinase 2)
- CRKL (CRK like proto-oncogene, adaptor protein)
- EPHB1 (EPH receptor B1)
- PDCD6IP (programmed cell death 6 interacting protein)
- MAPK3 (mitogen-activated protein kinase 3)
- BCR (BCR activator of RhoGEF and GTPase)
- SRC (SRC proto-oncogene, non-receptor tyrosine kinase)
- ARHGEF7 (Rho guanine nucleotide exchange factor 7)
- KIT (KIT proto-oncogene, receptor tyrosine kinase)
